ABAMECTIN
Homo sapiens, Probes & Drugs

Targets (6):
- ADORA3 (adenosine A3 receptor): cellular pActivity 6.18
- DRD1 (dopamine receptor D1): cellular pActivity 5.36
- GLRA1 (glycine receptor alpha 1): biochemical pActivity 7.0
- GLRA2 (glycine receptor alpha 2): biochemical pActivity 7.0
- GLRA3 (glycine receptor alpha 3): biochemical pActivity 7.0
- GLRB (glycine receptor beta): biochemical pActivity 7.0
